# metanephric smooth muscle tissue development

Organism: Homo sapiens
Source: Gene Ontology annotations
Aspect: biological process
Evidence codes: IEA electronic annotation; IEP expression pattern; ISS sequence or structural similarity

The process whose specific outcome is the progression of smooth muscle in the metanephros over time, from its formation to the mature structure.

Genes annotated directly (2):
- OSR1 (odd-skipped related transcription factor 1): involved in, ISS; IEA
- PKD2 (polycystin 2, transient receptor potential cation channel): involved in, IEP PMID:11891195

Identifier: GO:0072208
Parent terms: is a kidney smooth muscle tissue development; part of metanephros development
